microRNA set: CAGAUGA
Species: Homo sapiens
Database: miEAA, miRBase Seed family mature

microRNAs (1):
hsa-miR-1245b-3p
